Organism: Rattus norvegicus
Source: Reactome, Enrichment Map gene sets
Note: members projected from human orthologs

Genes (5):
Alox15 Alox5 Gpx4 Hpgd Lta4h

Pathway: Biosynthesis of E-series 18(S)-resolvins
Identifier: R-RNO-9018896.1
